ribonucleoside triphosphate phosphatase activity
Pseudomonas aeruginosa PAO1, Gene Ontology annotations

Catalysis of the reaction: a ribonucleoside triphosphate + H2O = a ribonucleoside diphosphate + H+ + phosphate.

Identifier: GO:0017111
Synonyms: NTPase activity
Parent terms: is a pyrophosphatase activity
Child terms with annotated genes: GTPase activity (21); ATP hydrolysis activity (162)
Aspect: molecular function
Evidence codes: IBA biological aspect of ancestor; IEA electronic annotation

Genes annotated directly (1):
- PA3961 (ATP-dependent helicase): enables, IBA

Genes annotated directly: enables, IEA (4):
- PA0168 (hypothetical protein)
- PA2625 (hypothetical protein)
- PA4673 (GTP-dependent nucleic acid-binding protein EngD)
- PA0387 (non-canonical purine NTP pyrophosphatase)

Further genes annotated to more specific terms (182):
PA1807, PA4910, PA0184, ftsY, PA2912, PA5231, ruvB, clpA, PA4943, ftsZ, cysN, PA1759, PA2857, PA1386, fliI, PA0428, PA2435, PA2725, fepC, dnaK, PA2677, PA0206, PA4861, PA0716, PA1527,
era, rep, flhF, PA5210, PA1876, ccmA, PA1045, PA3442, PA2061, PA4192, pstB, ftsH, pilB, PA5074, priA, PA3365, PA4706, PA4358, lepA, clpX, potA2, PA5252, secA, PA2341, PA3212,
typA, PA0779, rhl, tadZ, PA4594, PA1256, dnaB, PA3891, PA4505, PA2840, PA3254, uvrA, braF, clpB, braG, PA2329, PA3838, PA2308, PA2987, fleN, PA4506, PA1425, nirQ, PA3019, PA2294,
PA3672, ffh, PA0657, PA4222, PA4862, phnC2, recB, pilT, PA0459, ureG, PA0787, hasD, uvrD, PA0136, PA3728, PA3514, recG, PA4064, PA2353, PA0326, infB, PA4873, hisP, PA2707, PA4456,
PA2812, PA4143, pvdE, PA2875, minD, PA3228, PA4037, PA3272, hslU, obg, PA0603, mutL, mgtA, PA5376, recD, PA0073, xcpR, PA2371, PA2942, PA4461, PA5037, PA4595, uvrB, PA1662, prfC,
hscA, PA2613, PA3070, PA3376, PA5567, pvdT, PA1549, PA3481, PA5152, PA3375, PA0686, PA2945, PA3314, ftsE, PA5503, PA4438, PA3538, PA1429, spuF, aprD, PA0860, PA5094, aotP, msbA, PA3187,
lon, tufA, tadA, PA1697, PA4909, modC, PA1113, rbsA, PA3937, PA3920, PA4322, PA1339, clpV1, nosF, znuC, kdpB, PA1068, PA1964, cysA, selB, PA2350, htpG, PA3690, fusA1, PA4952,
PA4282, wzt, PA2408, PA3447, PA4223, PA4539, fusA2
